microRNA set: GO0004623 phospholipase a2 activity
Species: Mus musculus
Database: miEAA, miRWalk GO mature

microRNAs (1):
- mmu-miR-223-3p
